GO term: tRNA dihydrouridine synthesis
Species: Candida albicans SC5314
Database: Gene Ontology annotations
Description: The process whereby a uridine in a transfer RNA is converted to dihydrouridine.
Identifier: GO:0002943
Parent terms: is a tRNA modification
Aspect: biological process
Evidence codes: IBA biological aspect of ancestor

Genes annotated directly (1):
- SMM1 (Smm1p): involved in, IBA
